Theca Cell Tumor Of Ovary
Homo sapiens, Harmonizome dataset DisGeNET Gene-Disease Associations

Link: https://www.disgenet.org/browser/0/1/0/C4721567
Set type: disease
Association: gene-disease associations curated from genetic association studies
Measurement: genetic association by data aggregation from genome-wide association and other genetic association studies

Genes (11):
- CALB2 (calbindin 2)
- FOXL1 (forkhead box L1)
- FOXL2 (forkhead box L2)
- GATA4 (GATA binding protein 4)
- GATA6 (GATA binding protein 6)
- INHA (inhibin subunit alpha)
- LHCGR (luteinizing hormone/choriogonadotropin receptor)
- PTCH1 (patched 1)
- STAR (steroidogenic acute regulatory protein)
- STK11 (serine/threonine kinase 11)
- ZFPM2 (zinc finger protein, FOG family member 2)
